GAGGUAG
Rattus norvegicus, miEAA, miRBase Seed family mature

microRNAs (9):
- rno-let-7b-5p
- rno-let-7d-5p
- rno-let-7c-5p
- rno-let-7f-5p
- rno-let-7i-5p
- rno-let-7e-5p
- rno-let-7g-5p
- rno-let-7a-5p
- rno-miR-98-5p
